# Pianp

Organism: Mus musculus
Source: miEAA, miRTarBase mature

microRNAs (5):
mmu-miR-190a-5p, mmu-miR-19b-3p, mmu-miR-24-3p, mmu-miR-301b-3p, mmu-miR-362-5p
